GO term: calcineurin-mediated signaling
Species: Candida dubliniensis CD36
Database: Gene Ontology annotations
Description: Any intracellular signal transduction in which the signal is passed on within the cell by activation of a transcription factor as a consequence of dephosphorylation by Ca(2+)-activated calcineurin. The process begins with calcium-dependent activation of the phosphatase calcineurin. Calcineurin is a calcium- and calmodulin-dependent serine/threonine protein phosphatase with a conserved function in eukaryotic species from yeast to humans. In yeast and fungi, calcineurin regulates stress signaling and cell cycle, and sporulation and virulence in pathogenic fungi. In metazoans, calcineurin is involved in cell commitment, organogenesis and organ development and immune function of T-lymphocytes. By a conserved mechanism, calcineurin phosphatase activates fungal Crz1 and mammalian NFATc by dephosphorylation and translocation of these transcription factors to the nucleus to regulate gene expression.
Identifier: GO:0097720
Synonyms: calcineurin-mediated signalling
Parent terms: is a calcium-mediated signaling
Aspect: biological process
Evidence codes: IEA electronic annotation

Genes annotated directly (2):
- FLC2 (flavin adenine dinucleotide transporter): acts upstream of or within, IEA
- CNA1: acts upstream of or within, IEA
